putrescine catabolic process
Macaca mulatta, Gene Ontology annotations

The chemical reactions and pathways resulting in the breakdown of putrescine, 1,4-diaminobutane; putrescine is the metabolic precursor of spermidine and spermine.

Identifier: GO:0009447
Synonyms: putrescine breakdown; putrescine catabolism; putrescine degradation
Parent terms: is a polyamine catabolic process; is a putrescine metabolic process
Aspect: biological process
Evidence codes: IEA electronic annotation

Genes annotated directly (2):
- MTG1 (mitochondrial ribosome associated GTPase 1): involved in, IEA
- SAT1 (spermidine/spermine N1-acetyltransferase 1): involved in, IEA
